Cell type: Monocyte, Bone marrow, Acute Myeloid Leukemia
Species: Homo sapiens
Database: CellMarker 2.0
Cell Ontology: CL:0000576
Papers: Dual lysosomal-mitochondrial targeting by antihistamines to eradicate leukaemic cells. EBioMedicine 2019 (PMID 31473184) | Joint profiling of DNA and proteins in single cells to dissect genotype-phenotype associations in leukemia. Nature communications 2021 (PMID 33707421) | Bayesian multi-source regression and monocyte-associated gene expression predict BCL-2 inhibitor resistance in acute myeloid leukemia. NPJ precision oncology 2021 (PMID 34302041)
Tissue: Bone marrow
Condition: Acute Myeloid Leukemia

Marker genes (12):
- BCL3 (BCL3 transcription coactivator): experiment (PMID 34302041)
- CD14 (CD14 molecule): experiment (PMID 31473184, 34302041)
- CD68 (CD68 molecule): experiment (PMID 34302041)
- CD86 (CD86 molecule): experiment (PMID 34302041)
- FUT4 (fucosyltransferase 4): reported as CD15; experiment (PMID 33707421)
- ITGAM (integrin subunit alpha M): experiment (PMID 34302041)
- LILRB1 (leukocyte immunoglobulin like receptor B1): experiment (PMID 34302041)
- LRP1 (LDL receptor related protein 1): experiment (PMID 34302041)
- MAFB (MAF bZIP transcription factor B): experiment (PMID 34302041)
- PSAP (prosaposin): experiment (PMID 34302041)
- SLC15A3 (solute carrier family 15 member 3): experiment (PMID 34302041)
- SLC7A7 (solute carrier family 7 member 7): experiment (PMID 34302041)
